Organism: Homo sapiens
Source: Enrichr library Enrichr Users Contributed Lists 2020
Set type: gene lists contributed by users
Resource: https://maayanlab.cloud/Enrichr

Genes (437):
RAB27A, ADAM23, FUBP3, PEX13, NHLRC2, ARL3, RANBP9, RAB3D, MCM4, MCL1, UTP6, MED18, MGAT4A, RTN4IP1, VIM, E2F5, PLEKHA1, BDH2, LRRC28, SOX2, SYN1, ALOX5AP, TGIF1, EML4, FADS1,
UBXN2A, INSM1, RRN3, SLIT2, SLC6A6, DHDH, SLC35F2, SORT1, GNL3L, THBS2, RPL3L, LMNB1, SIRT1, ZCCHC14, SQLE, SULF1, IFT52, WASF1, TRIM59, GMCL2, MSH6, ZCWPW1, CGGBP1, MBNL1, MTF2,
IFITM3, HAO1, L1TD1, UPF2, NIPSNAP3A, PTGES3, PIGA, USPL1, CDS2, TIA1, USP54, IGFBP2, HPS3, QPRT, TEX10, PDGFC, DAZ3, ZMAT3, DTNA, MMD2, PPP3CB, RBM43, EMILIN1, CCNB1, NOC3L,
TSHZ3, CBR3, ELMO1, RSRC1, PARG, CLPX, PNO1, KIF18A, PARP12, FSTL1, TNRC6C, IPMK, QTMAN, RRN3P2, ARMCX2, CTH, CHD8, BDNF, MCF2L, SFRP2, KLK8, ARMCX5, MAPRE2, EZH2, PDCL,
CCND1, PHF6, TCEA3, ARMCX3, ATP6AP2, SOCS2, BCAS1, CRBN, KRAS, AUTS2, B3GALNT2, UMPS, PLEKHF2, DHX29, ZRANB3, KLHL8, ARPP19, RHOBTB3, CALCA, CEP70, AHI1, DNAJA2, MYB, G3BP1, SGK3,
SNX11, GALR2, ADRB2, HPGD, SGCB, RB1, MATR3, INA, CDYL, NDN, LBR, ASH2L, ST6GAL1, ERMP1, PKD2, CNKSR3, AIM2, NUCKS1, GTSF1L, RRAGB, NUCLEOLIN, TEX11, SLC34A3, NOD1, GAB1,
PCOLCE2, NUSAP1, ISG20L2, G3BP2, TNFAIP8, PPID, PRMT8, PCGF6, BCL2L11, SNN, PANK1, RNF144A, KRIT1, IRF1, ETV5, RAB34, EBNA1BP2, OTX2, PIPOX, NANOS1, CRMP1, WWP1, SDC2, SLCO4A1, GTF2E1,
LRRC40, NIPSNAP3B, ROR2, FAH, CYP7B1, MCAM, SYTL3, FCHO1, VAMP4, CPNE9, CPLX1, ELAVL2, DAZ4, ENO3, SIX1, RTN1, SPC25, KLK1, KPNB1, MPV17L, KIF5C, MEST, SLC7A3, CTNNAL1, MEMO1,
WNK1, ZBTB8B, SAP30, DEK, ZHX1, ENOX1, GTF3C2, KLHL7, AK1, RAD1, RPRM, THG1L, LAPTM5, COL18A1, DHRS7, MNS1, MCM6, TNFRSF19, COX6B2, RGS9BP, SAE1, NLRP14, TPD52L1, CDCA7, SKIL,
RNF44, MNAT1, RASL11B, DNER, GLOD5, ISY1, IFITM2, MMP11, EPHX2, TCF7, ZRANB2, OSM, PSME4, CLDN5, TEX14, EED, YTHDF2, NR1D2, NAP1L1, OTOP1, PAPOLG, UBR7, TFDP1, EFHD1, FZD5,
PDZRN3, CENPP, FGF13, PLA2G1B, MGMT, FZD7, ZNRF2, ARMCX1, MANBA, DDX21, MMP2, NUP160, DHX15, C8orf44-SGK3, GLO1, CCNO, UBL3, CEP57, TPD52, BCLAF1, WDR77, HEY1, GTPBP4, DAB1, ESCO2,
CHD1, ANKRD6, MORF4L1, SGK1, CCT6A, NKRF, CBFB, STAT4, KIF2A, MAD2L1, STK36, MKRN1, NASP, GNA14, TDRD12, UBE2NL, MAPK1, UBE2N, AIRE, DAZ2, FNBP1L, RSRC2, TAF7, RAB5A, ACSS1,
HSPBAP1, ZCCHC18, GFPT2, CRLF3, CRTAC1, SI, PSIP1, GABRB3, ALDOC, ZCCHC12, RASGRP1, LRRC34, MTBP, EIF5, BAG4, UBE2G1, EIF4G2, NVL, AKAP12, PPP6C, ISY1-RAB43, TBC1D15, NUAK2, TLE4, SLC12A8,
DAZL, ARMC10, GAP43, PDK3, DTX1, RPS6KA5, PRKD1, FEZ1, AZIN1, UNC13B, NOTCH1, ZEB1, MAT2A, DDIT4L, NDRG4, SMARCAD1, CASK, IGFBP5, ANTXR1, APAF1, SLC27A2, MFNG, STK17B, MBTD1, TFDP3,
NUP133, WIPI2, ACOT1, EMP1, CRELD1, BLM, KRT17, URB2, PUM2, DNAJC6, RASA1, PLXDC1, MYBL2, SNAPC3, STRBP, LSM14A, NXT2, USP28, TMEM184C, TCEAL5, EIF2A, ARL5A, CAPSL, API5, RSPH1,
IGF2BP3, CD81, SAMD9L, MAPKAPK3, IL17D, GMCL1, TRIM37, FKBP5, PBRM1, IFITM1, HAT1, PDK4, FBXO30, KPNA2, BCL6B, ACTL6A, SMTNL2, GPRASP1, HPRT1, DCUN1D4, CHCHD4, ZBTB33, ZIC3, SH3GL2, WDR3,
ANP32E, VWA5A, RUNDC3B, DCP1B, NR5A2, STMN2, MKRN4P, RAD51C, ZFP2, ZBTB9, MASP2, CNTNAP2, PFN2, VDAC3, TMEM40, ACOT2, GTF2H3, MAT2B, PNMA2, OXCT1, CSTF3, PRKD3, SETX, USP6NL, CAMK2B,
VEGFC, GABPA, CNOT2, RNF139, SERBP1, EPM2AIP1, DAZ1, CLSTN3, CD276, TTYH1, ARL4A, LGI2

Set: muse embryonic stem cell
